Organism: Sus scrofa
Source: Gene Ontology annotations
Aspect: biological process
Evidence codes: IEA electronic annotation

Genes annotated directly: involved in, IEA (4):
- ARID5A (AT-rich interaction domain 5A)
- ELAVL4 (ELAV like RNA binding protein 4)
- TENT4A (terminal nucleotidyltransferase 4A)
- TENT4B (terminal nucleotidyltransferase 4B)

GO term: positive regulation of 3'-UTR-mediated mRNA stabilization
Any process that activates or increases the frequency, rate or extent of 3'-UTR-mediated mRNA stabilization.
Identifier: GO:1905870
Synonyms: positive regulation of 3'-untranslated region-mediated mRNA stabilization; up regulation of 3'-untranslated region-mediated mRNA stabilization; up regulation of 3'-UTR-mediated mRNA stabilization; up-regulation of 3'-untranslated region-mediated mRNA stabilization; up-regulation of 3'-UTR-mediated mRNA stabilization; upregulation of 3'-untranslated region-mediated mRNA stabilization
Parent terms: is a positive regulation of gene expression; is a regulation of 3'-UTR-mediated mRNA stabilization
Regulates: positively regulates 3'-UTR-mediated mRNA stabilization
